# molybdopterin-synthase adenylyltransferase activity

Organism: Xenopus tropicalis
Source: Gene Ontology annotations
Aspect: molecular function
Evidence codes: IEA electronic annotation

Catalysis of the reaction: ATP [molybdopterin-synthase sulfur-carrier protein]-Gly-Gly = diphosphate [molybdopterin-synthase sulfur-carrier protein]-Gly-Gly-AMP.

Genes annotated directly (1):
- mocs3 (molybdenum cofactor synthesis 3): enables, IEA

Identifier: GO:0061605
Parent terms: is a adenylyltransferase activity
